Organism: Rattus norvegicus
Source: Rat Genome Database disease ontology annotations
Evidence codes: ISO sequence orthology

Genes annotated directly (5):
- Idua (alpha-L-iduronidase): ISO from ClinVar PMID:11735025
- Il10 (interleukin 10): ISO PMID:16155388
- Krt12 (keratin 12): ISO from ClinVar PMID:20577595
- Rab5c (RAB5C, member RAS oncogene family): ISO from ClinVar PMID:25741868
- Ttn (titin): ISO from ClinVar PMID:17576681

Disease: mitral valve stenosis
A mitral valve disease that is characterized by the narrowing of the orifice of the mitral valve of the heart.
Identifier: DOID:1754
Synonyms: mitral stenoses; mitral stenosis; mitral valve stenoses
Parent terms: is a mitral valve disease
